Organism: Homo sapiens
Source: Harmonizome dataset DisGeNET Gene-Disease Associations
Set type: disease
Association: gene-disease associations curated from genetic association studies
Measurement: genetic association by data aggregation from genome-wide association and other genetic association studies

Genes (74):
- ACHE (acetylcholinesterase (Yt blood group))
- ACSL6 (acyl-CoA synthetase long chain family member 6)
- ADORA2A (adenosine A2a receptor)
- AK5 (adenylate kinase 5)
- AKT1 (AKT serine/threonine kinase 1)
- AOAH (acyloxyacyl hydrolase)
- ARRB2 (arrestin beta 2)
- ASTN2 (astrotactin 2)
- BDNF (brain derived neurotrophic factor)
- CCHCR1 (coiled-coil alpha-helical rod protein 1)
- CD55 (CD55 molecule (Cromer blood group))
- CDH13 (cadherin 13)
- COL28A1 (collagen type XXVIII alpha 1 chain)
- COMT (catechol-O-methyltransferase)
- CSMD1 (CUB and Sushi multiple domains 1)
- CUBN (cubilin)
- CYP2D6 (cytochrome P450 family 2 subfamily D member 6 (gene/pseudogene))
- DCSTAMP (dendrocyte expressed seven transmembrane protein)
- DRD1 (dopamine receptor D1)
- DRD2 (dopamine receptor D2)
- DRD3 (dopamine receptor D3)
- DRD4 (dopamine receptor D4)
- EPHX1 (epoxide hydrolase 1)
- FHIT (fragile histidine triad diadenosine triphosphatase)
- FKBP15 (FKBP prolyl isomerase family member 15)
- FOS (Fos proto-oncogene, AP-1 transcription factor subunit)
- GABRG2 (gamma-aminobutyric acid type A receptor subunit gamma2)
- GDNF (glial cell derived neurotrophic factor)
- GRM2 (glutamate metabotropic receptor 2)
- GSTM1 (glutathione S-transferase mu 1)
- GSTP1 (glutathione S-transferase pi 1)
- GSTT1 (glutathione S-transferase theta 1)
- HS3ST4 (heparan sulfate-glucosamine 3-sulfotransferase 4)
- HTR1B (5-hydroxytryptamine receptor 1B)
- HTR3A (5-hydroxytryptamine receptor 3A)
- HTR6 (5-hydroxytryptamine receptor 6)
- LARGE1 (LARGE xylosyl- and glucuronyltransferase 1)
- LINGO2 (leucine rich repeat and Ig domain containing 2)
- MAP2K5 (mitogen-activated protein kinase kinase 5)
- MTARC1 (mitochondrial amidoxime reducing component 1)
- MTARC2 (mitochondrial amidoxime reducing component 2)
- MYO5B (myosin VB)
- NOS1 (nitric oxide synthase 1)
- NPY1R (neuropeptide Y receptor Y1)
- NRG1 (neuregulin 1)
- OPRM1 (opioid receptor mu 1)
- PCOLCE2 (procollagen C-endopeptidase enhancer 2)
- PDE4B (phosphodiesterase 4B)
- PDE4D (phosphodiesterase 4D)
- PDE6C (phosphodiesterase 6C)
- PDYN (prodynorphin)
- PICK1 (protein interacting with PRKCA 1)
- PLAT (plasminogen activator, tissue type)
- POU5F1 (POU class 5 homeobox 1)
- PRDM2 (PR/SET domain 2)
- PRKG1 (protein kinase cGMP-dependent 1)
- PROKR2 (prokineticin receptor 2)
- PSD3 (pleckstrin and Sec7 domain containing 3)
- RALY (RALY heterogeneous nuclear ribonucleoprotein)
- RAPGEF5 (Rap guanine nucleotide exchange factor 5)
- RELA (RELA proto-oncogene, NF-kB subunit)
- RGS17 (regulator of G protein signaling 17)
- SERPINA5 (serpin family A member 5)
- SGCZ (sarcoglycan zeta)
- SH3RF3 (SH3 domain containing ring finger 3)
- SLC6A3 (solute carrier family 6 member 3)
- SLC6A4 (solute carrier family 6 member 4)
- SLC6A9 (solute carrier family 6 member 9)
- SMYD3 (SET and MYND domain containing 3)
- SNCA (synuclein alpha)
- TRPM3 (transient receptor potential cation channel subfamily M member 3)
- USP48 (ubiquitin specific peptidase 48)
- ZNF385D (zinc finger protein 385D)
- ZNF423 (zinc finger protein 423)

Gene set: Amphetamine Abuse
A substance abuse that involves the recurring use of amphetamines despite negative consequences. (Human Disease Ontology, DOID_670)
Link: https://www.disgenet.org/browser/0/1/0/C0236807
